Peptide GPCRs(Mus musculus)
Mus musculus (genes given as human orthologs), Harmonizome dataset WikiPathways Pathways 2014

Link: http://www.wikipathways.org/instance/WP234_r78410
Set type: pathway

Genes (66):
AGTR1, AGTR2, AVPR1A, AVPR1B, AVPR2, BDKRB1, BDKRB2, BRS3, C3AR1, C5AR1, CCKAR, CCKBR, CCR1, CCR10, CCR2, CCR3, CCR4, CCR5, CCR6, CCR7, CCR8, CCR9, CX3CR1, CXCR2, CXCR3,
CXCR4, CXCR5, CXCR6, EDNRA, EDNRB, FPR1, FSHR, GALR1, GALR2, GALR3, GCAT, GHSR, GNRHR, GRPR, LHCGR, MC1R, MC2R, MC3R, MC4R, MC5R, NMBR, NPY1R, NPY2R, NPY5R, NTSR1,
NTSR2, OPRD1, OPRK1, OPRL1, OPRM1, OXTR, SSTR1, SSTR2, SSTR3, SSTR4, SSTR5, TACR1, TACR2, TACR3, TRHR, TSHR
